GO term: detoxification of hydrogen peroxide
Species: Mus musculus
Database: Gene Ontology annotations
Description: Any process that reduces or removes the toxicity of hydrogen peroxide. These include transport of hydrogen peroxide away from sensitive areas and to compartments or complexes whose purpose is sequestration.
Identifier: GO:0061691
Parent terms: is a hydrogen peroxide metabolic process; is a detoxification of inorganic compound; part of response to hydrogen peroxide
Child terms with annotated genes: cellular detoxification of hydrogen peroxide (2)
Aspect: biological process
Evidence codes: IEA electronic annotation; ISO sequence orthology

Genes annotated directly (1):
- Park7 (Parkinson disease (autosomal recessive, early onset) 7): involved in, IEA; ISO

Further genes annotated to more specific terms (2):
Txn1, Cat
